# neurotransmitter receptor transport postsynaptic membrane to endosome

Organism: Canis lupus familiaris
Source: Gene Ontology annotations
Aspect: biological process
Evidence codes: IEA electronic annotation

Vesicle-mediated transport of a neurotransmitter receptor complex from the postsynaptic membrane to the postsynaptic early endosome.

Genes annotated directly: involved in, IEA (5):
LRRC1 SCRIB TAX1BP3 LRRC7 ERBIN

Identifier: GO:0098968
Parent terms: is a vesicle-mediated transport; is a receptor localization to synapse
